mesangial proliferative glomerulonephritis
Danio rerio, Alliance of Genome Resources disease annotations

Inflammation of the renal glomeruli characterized histologically by proliferation of MESANGIAL CELLS and increase in the MESANGIAL EXTRACELLULAR MATRIX.

Identifier: DOID:4783
Synonyms: mesangioproliferative glomerulonephritis
Parent terms: is a glomerulonephritis
Child terms with annotated genes: Chronic Mesangial Proliferative Glomerulonephritis (40)
Evidence codes: IEA electronic annotation

Associated genes (13):
- fbn1 (fibrillin 1): marker via orthology, IEA based on Fbn1 (Rno)
- fgfr1a (fibroblast growth factor receptor 1a): marker via orthology, IEA based on Fgfr1 (Rno)
- fgfr1b (fibroblast growth factor receptor 1b): marker via orthology, IEA based on Fgfr1 (Rno)
- gadd45ga (growth arrest and DNA damage inducible gamma a): marker via orthology, IEA based on Gadd45g (Rno)
- gadd45gb.1 (growth arrest and DNA damage inducible gamma b, tandem duplicate 1): marker via orthology, IEA based on Gadd45g (Rno)
- itga8 (integrin subunit alpha 8): marker via orthology, IEA based on Itga8 (Rno)
- nr4a1 (nuclear receptor subfamily 4, group A, member 1): marker via orthology, IEA based on Nr4a1 (Rno)
- pdgfd (platelet derived growth factor d): marker via orthology, IEA based on Pdgfd (Rno)
- ptger2a (prostaglandin E receptor 2a (subtype EP2)): implicated via orthology, IEA based on Ptger2 (Rno)
- ptgs1 (prostaglandin-endoperoxide synthase 1): implicated via orthology, IEA based on Ptgs1 (Rno)
- rapgef1a (Rap guanine nucleotide exchange factor (GEF) 1a): marker via orthology, IEA based on Rapgef1 (Rno)
- rapgef1b (Rap guanine nucleotide exchange factor (GEF) 1b): marker via orthology, IEA based on Rapgef1 (Rno)
- vwf (von Willebrand factor): marker via orthology, IEA based on Vwf (Rno)

Further genes annotated to more specific terms (40):
c3a.1, pfn2b, angpt2a, prf1.3, ccl38.6, ccn2a, cdkn1bb, cfbl, cfhl2, c3a.2, tgfbr2b, c3a.4, cfh, prf1.1, il1b, fn1b, sparc, fn1a, prf1.2, prf1.5, prf1.7, f5, ep300b, cfb, c3a.3,
cfhl1, ccl38.1, tgfbr2a, cfhl5, prf1.9, bfb, myoc, ccl35.2, prf1.6, sox18, dgke, ep300a, edn1, c3a.6, cdk2
